Disease: Patent Ductus Venosus
Species: Homo sapiens
Database: Rat Genome Database disease ontology annotations
Identifier: DOID:9008616
Synonyms: CONGENITAL PORTOSYSTEMIC SHUNT; Portosystemic Venous Shunt, Congenital
Parent terms: is a Vascular Malformations
Evidence codes: EXP inferred from experiment; ISO sequence orthology

Genes annotated directly (2):
- AHR (aryl hydrocarbon receptor): EXP from CTD PMID:36029422
- CYP2E1 (cytochrome P450 family 2 subfamily E member 1): ISO PMID:24924401
